Organism: Homo sapiens
Source: miEAA, miRWalk GO mature

microRNAs (71):
- hsa-miR-1-3p
- hsa-miR-195-5p
- hsa-miR-378a-3p
- hsa-miR-1256
- hsa-miR-34b-5p
- hsa-miR-15a-5p
- hsa-miR-7-5p
- hsa-miR-20b-5p
- hsa-miR-106b-5p
- hsa-miR-9-5p
- hsa-miR-330-3p
- hsa-miR-17-5p
- hsa-miR-145-5p
- hsa-miR-106a-5p
- hsa-miR-335-5p
- hsa-miR-320a-3p
- hsa-miR-324-5p
- hsa-miR-20a-5p
- hsa-miR-150-5p
- hsa-miR-769-5p
- hsa-miR-200c-3p
- hsa-miR-17-3p
- hsa-miR-375-3p
- hsa-miR-107
- hsa-miR-134-5p
- hsa-miR-383-5p
- hsa-miR-26b-5p
- hsa-miR-29b-3p
- hsa-miR-373-3p
- hsa-miR-214-3p
- hsa-miR-503-5p
- hsa-miR-146b-3p
- hsa-miR-98-5p
- hsa-miR-130b-3p
- hsa-miR-302d-3p
- hsa-miR-451a
- hsa-miR-148a-3p
- hsa-miR-504-5p
- hsa-miR-155-5p
- hsa-miR-125b-5p
- hsa-miR-93-5p
- hsa-miR-197-3p
- hsa-miR-186-5p
- hsa-miR-205-5p
- hsa-miR-221-3p
- hsa-miR-744-5p
- hsa-miR-21-5p
- hsa-miR-34b-3p
- hsa-miR-22-3p
- hsa-miR-331-3p
- hsa-miR-424-5p
- hsa-miR-126-3p
- hsa-miR-31-5p
- hsa-miR-101-3p
- hsa-miR-147a
- hsa-miR-125a-5p
- hsa-miR-520h
- hsa-miR-16-5p
- hsa-let-7d-5p
- hsa-miR-222-3p
- hsa-miR-29c-3p
- hsa-miR-15b-5p
- hsa-miR-372-3p
- hsa-miR-615-3p
- hsa-miR-133a-3p
- hsa-miR-124-3p
- hsa-miR-361-5p
- hsa-miR-520g-3p
- hsa-miR-140-5p
- hsa-miR-200b-3p
- hsa-miR-34a-5p

microRNA set: GO0043498 cell surface binding
